# dopamine beta-hydroxylase deficiency

Organism: Drosophila melanogaster
Source: Alliance of Genome Resources disease annotations
Evidence codes: IEA electronic annotation

An inherited metabolic disorder characterized by decreased beta-hydroxylation of dopamine in nerves resulting in impaired autonomic noradrenergic neurotransmission and clinical features including severely decreased norepinephrine levels, orthostatic hypotension, ptosis, nasal stuffiness, and delayed eye opening that has material basis in autosomal recessive inheritance of homozygous or compound heterozygous mutation in the dopamine beta-hydroxylase gene (DBH) on chromosome 9q34.

Associated genes (3):
- DAT (Dopamine transporter): implicated via orthology, IEA based on dat-1 (Cel)
- Hsc70-3 (Heat shock protein 70 cognate 3): implicated via orthology, IEA based on HSPA5 (Hsa)
- Tbh (Tyramine beta hydroxylase): implicated via orthology, IEA based on DBH (Hsa), Dbh (Mmu)

Identifier: DOID:0090145
Synonyms: congenital dopamine beta hydroxylase deficiency; dopamine b-hydroxylase; noradrenaline deficiency; norepinephrine deficiency; orthostatic hypotension 1; ORTHYP1
Parent terms: is a inherited metabolic disorder; is a Orthostatic Hypotension
